phosphoric ester hydrolase activity
Candidozyma auris, Gene Ontology annotations

Catalysis of the reaction: RPO-R' + H2O = RPOOH + R'H. This reaction is the hydrolysis of any phosphoric ester bond, any ester formed from orthophosphoric acid, O=P(OH)3.

Identifier: GO:0042578
Parent terms: is a hydrolase activity, acting on ester bonds
Child terms with annotated genes: phosphoric diester hydrolase activity (24); phosphatase activity (74)
Aspect: molecular function
Evidence codes: IEA electronic annotation

Genes annotated directly: enables, IEA (6):
B9J08_005163, CJI97_000505, CJI97_003982, CJI97_004300, CJI97_004718, CJI97_005247

Further genes annotated to more specific terms (96):
CJI97_004595, B9J08_000504, B9J08_003618, CJI97_004711, B9J08_001614, CJI97_001308, CJI97_004894, B9J08_003576, B9J08_003873, CJI97_000684, B9J08_003171, CJI97_000692, B9J08_001064, CJI97_002261, CJI97_004461, B9J08_002791, B9J08_004398, B9J08_004417, CJI97_005046, B9J08_003383, CJI97_004293, B9J08_004409, B9J08_003753, CJI97_000345, CJI97_003569,
B9J08_002070, CNA1, CJI97_004731, PDE1, B9J08_000768, CJI97_002516, B9J08_004734, B9J08_004776, B9J08_005135, B9J08_002336, B9J08_002352, CJI97_000105, B9J08_003444, B9J08_003541, CJI97_005505, B9J08_001798, CJI97_002410, CJI97_002846, CJI97_000875, B9J08_001489, CJI97_003649, B9J08_004868, B9J08_001613, B9J08_003820, B9J08_001868,
B9J08_004812, CJI97_003156, CJI97_004003, B9J08_004962, CJI97_001542, B9J08_001034, CJI97_000307, CJI97_003691, B9J08_000691, B9J08_002848, CJI97_005219, CJI97_003945, B9J08_003983, CJI97_003518, CJI97_000769, CJI97_003340, B9J08_001355, PDE2, CJI97_000544, B9J08_001890, B9J08_000683, CJI97_002094, CJI97_005136, CJI97_001896, CJI97_000998,
B9J08_000857, B9J08_000307, CJI97_000024, B9J08_000017, CJI97_004676, B9J08_005052, CJI97_002305, B9J08_001855, CJI97_002459, CJI97_002904, B9J08_004235, CJI97_002529, CJI97_004480, B9J08_002554, CJI97_001115, CJI97_003893, CJI97_002349, B9J08_004857, B9J08_004042, B9J08_000244, CJI97_001054
